Organism: Rattus norvegicus
Source: miRDB v6.0
Method: targets predicted by MirTarget, scored from 50 to 100; a score above 80 is most likely real

Predicted targets, score 80 to 90 (1):
- Ttc7b (tetratricopeptide repeat domain 7B)

Predicted targets, score 90 to 100 (1):
- Vsig1 (V-set and immunoglobulin domain containing 1)

microRNA: rno-miR-181a-1-3p
